Transcription factor: ZNF582 (zinc finger protein 582)
Species: Homo sapiens
Database: ChEA3 tissue library, innate immunity
Content: genes co-expressed with the factor in samples of this tissue

Co-expressed genes (300):
RP11-320L11.2, TXNDC8, TRAJ34, RP1-281H8.3, KCNE2, CTD-2285G11.1, TRAJ7, FDPSP5, TRAJ6, RP11-182J1.11, ARL4AP1, TRAJ35, EIF4A1P12, RP11-751L19.1, TRAJ1, KRTAP10-7, RP11-445O16.2, RP11-204M4.1, KRTAP10-4, RP11-293G6__B.8, EEF1A1P41, RP13-150K15.1, TRAJ9, CTD-2576D5.3, RP11-613C6.4,
TRAJ5, AC016908.1, FXNP2, RPS3AP3, RP11-613F22.7, PSMD13, LYARP1, TRAJ8, TRAJ18, PSMA8, ADAD1, CKBP1, RP11-390F4.2, TRIM53BP, AC073415.2, FAM204BP, AC131097.4, SLC25A14P1, RP11-656G20.1, RP11-227D13.2, TMA16P2, TRBV2, IGLVIVOR22-2, RP4-552O12.1, FASLG,
BMPR1AP1, SPINK4, STYK1, EED, AC016292.3, RP11-715I4.1, FETUB, RNF2P1, RP11-1072C15.1, CALM1P1, C8G, PLPP7, DNM1P34, RPL12P27, HORMAD2, RP11-316K19.3, FDX2, AC073464.11, AC090453.1, SOX30, RP4-800G7.1, SRD5A3, CCDC7, TMEM238, TMBIM6,
MALSU1, GAPDHP28, HCCS, RP5-837I24.1, TAS2R14, METTL18, TZMP1, FDPSP4, GGT2P, IER3IP1, ZNF235, WBP11P1, RP11-1018J11.1, FA2H, HNRNPA1P60, TRAV4, CCDC107, TRGV2, RP11-15B17.2, PPP2R3C, FDPSP1, S100A5, DPH3, SHMT1P1, ATP6V1E1,
TATDN1, ITM2A, CYP4F12, AL135791.1, RP11-616L12.4, RPL5P12, CYB5R1, SUV39H2, HCFC1R1, H2BC27P, SH2D1A, SAYSD1, RP11-638L3.4, FABP5P11, FRG1JP, DNAJC17, RP11-84H6.1, ANOS2P, GSTT1, DENND10P1, RP11-74E24.2, MEI1, TRAJ12, GNAI2P1, CCNE2,
CD8A, TMEM42, RP11-342M1.7, KLHL3, ALKBH3, CCDC137, CD58, XCL1, MAIP1, TRPM1, PSMG2, NPM1P33, TMEM126A, INTS15, GNRHR, SDF2, DTHD1, RMDN2, PCGF1, RP11-605F14.2, RNF181, XCL2, SETD9, MIPEPP3, RP13-512J5.1,
RP11-206L10.8, AGRP, RP11-540B6.2, PREB, ISCU, STRA13, EIF4A1P11, PRSS21, POLE4, RPP38, EMC7, DCLRE1B, C19orf25, GPR108, LRR1, MKKS, KRT10, INHCAP, ST6GALNAC2, PMS2P4, FKBP6, LAIR1, ATP6V1F, COQ3, PPIAP3,
RPS19BP1, UTP3, ZNF343, DUS2, TYROBP, LSM1, ADCK5, YAE1, MYL11, CHCHD2, TMEM35B, HENMT1, ZNF600, ZDHHC6, ZNF18, RP5-1147A1.1, ATP6V1G1, SF3A3P1, TRGV7, MRPS18C, PEX10, MTX1, RBIS, RECQL, PANK2,
PYCR2, CDC42P5, HTR7P1, KEAP1, SH3RF2, MED27, ZNF668, TSG101, MSNP1, RBM42, NDUFAB1, GLRX3, RPL36AL, TYW2, RARS1, SLC66A3, TXNDC9, HINT2, DFFBP1, GLB1L, NPAT, OGN, ABHD13, CFAP184, DPP3,
PIGF, TEN1, SUMO4, LCK, SSR3, MYL5, COL6A5, SLC61A1, HACL2, PPP1CA, METTL13, CCDC106, AC138744.2, FRG1, HAGHL, ABCA12, GPR143, FAM174C, RWDD1, C6orf47, ORMDL1, ECHS1, HSPBP1, SIRAL1, PLA2G2F,
CRIPT, GOLGA8DP, ACTL10, RASGEF1A, PSMB1, CCDC77, EMC3, LAMTOR1, TAF12, C14orf119, GOLGA8EP, ALG1, SGF29, PCID2, NR2C2AP, UCKL1, TMEM203, PSMA5, PRIMPOL, MRPL13, CWF19L1, RCE1, IFI27L1, CLYBL, VSX2,
SS18L2, PSMA7, MYL12B, RANGRF, CHTF18, PHETA2, RP11-368J21.3, EIF1AY, PTBP3, SEPTIN7P9, SMIM29, SNAPC5, FDX1, ZNF410, GNG10, CCNQ, HAGH, GON7, ILKAP, COX5A, DRG2, KRTCAP2, RPL23AP64, DDX28, VTI1B
